Organism: Homo sapiens
Source: miEAA, MNDR precursor

microRNAs (2):
- hsa-mir-155
- hsa-mir-27a

microRNA set: Lymphoma extranodal NK-T-cell
